Organism: Sus scrofa
Source: Gene Ontology annotations
Aspect: molecular function
Evidence codes: IBA biological aspect of ancestor; IEA electronic annotation

Genes annotated directly (1):
- DHODH: enables, IEA; IBA

GO term: dihydroorotate dehydrogenase activity
Catalysis of the reaction: (S)-dihydroorotate + A = AH(2) + orotate.
Identifier: GO:0004152
Parent terms: is a oxidoreductase activity, acting on the CH-CH group of donors
Child terms with annotated genes: dihydroorotate dehydrogenase (quinone) activity (1)
